# inositol-1,3,4,5-tetrakisphosphate 3-phosphatase activity

Organism: Homo sapiens
Source: Gene Ontology annotations
Aspect: molecular function
Evidence codes: IDA direct assay; IEA electronic annotation; TAS traceable author statement

Catalysis of the reaction: 1D-myo-inositol 1,3,4,5-tetrakisphosphate + H2O = 1D-myo-inositol 1,4,5-trisphosphate + phosphate.

Genes annotated directly (2):
- PTEN (phosphatase and tensin homolog): enables, IDA PMID:9593664; IEA
- MINPP1 (multiple inositol-polyphosphate phosphatase 1): enables, TAS

Shown not to apply (1):
- MINPP1 : enables, IDA PMID:36589890

Identifier: GO:0051717
Parent terms: is a inositol tetrakisphosphate phosphatase activity
